Organism: Candida parapsilosis CDC317
Source: Gene Ontology annotations
Aspect: molecular function
Evidence codes: ISM sequence model

Genes annotated directly (1):
- tQ(CUG)1: enables, ISM PMID:9023104

GO term: CAG codon-amino acid adaptor activity
A triplet codon-amino acid adaptor activity that recognizes a CAG codon.
Identifier: GO:0033428
Parent terms: is a triplet codon-amino acid adaptor activity
